# shoulder

Organism: Mus musculus
Source: Alliance of Genome Resources curated wild-type expression
Aspect: anatomical structure
Further genes annotated only to more specific terms: 731

Genes expressed here (20):
- Acvr2b (activin receptor IIB): (TS21, RNA in situ) PMID:7821227
- Satb2 (special AT-rich sequence binding protein 2): (TS23, RNA in situ) PMID:21267068
- Gdf7 (growth differentiation factor 7): (TS21, RNA in situ) PMID:12606286
- Meox1 (mesenchyme homeobox 1): (TS21, RNA in situ) PMID:1363541
- Msrb3 (methionine sulfoxide reductase B3): (TS23, RNA in situ) PMID:21267068
- Nxpe2 (neurexophilin and PC-esterase domain family, member 2): (TS23, RNA in situ) PMID:21267068
- Inhbb (inhibin beta-B): (TS21, RNA in situ) PMID:7821227
- Pdgfra (platelet derived growth factor receptor, alpha polypeptide): (TS22, RNA in situ) PMID:1451656
- Pdgfa (platelet derived growth factor, alpha): (TS22, RNA in situ) PMID:1451656
- Hoxa11 (homeobox A11): (TS23, RNA in situ) PMID:34010606
- Gdf5 (growth differentiation factor 5): (TS20, RNA in situ) PMID:9012517
- Vgll3 (vestigial like family member 3): (TS23, RNA in situ) PMID:19118645
- Col2a1 (collagen, type II, alpha 1): (TS20, RNA in situ) PMID:14516672
- Runx2 (runt related transcription factor 2): (TS20, knock-in reporter) PMID:9182764
- Gsc (goosecoid homeobox): (TS20, immunohistochemistry) PMID:24290375; (TS20, RNA in situ) PMID:8101169; 1 more
- Gatm (glycine amidinotransferase (L-arginine:glycine amidinotransferase)): (TS23, RNA in situ) PMID:21267068
- Musk (muscle, skeletal, receptor tyrosine kinase): (TS24, RNA in situ) PMID:8892231
- Fst (follistatin): (TS21, RNA in situ) PMID:7821227
- Acvr2a (activin receptor IIA): (TS21, RNA in situ) PMID:7821227
- Bmpr1b (bone morphogenetic protein receptor, type 1B): (TS20, RNA in situ) PMID:7750489

Identifier: EMAPA:17421
Parent terms: part of forelimb
Child terms with annotated genes: shoulder mesenchyme (42); shoulder joint (1); shoulder muscle (17); shoulder bone (696)
